Disease: spinocerebellar ataxia type 17
Species: Homo sapiens
Database: GenCC gene-disease validity submissions
Identifier: MONDO:0011781

Genes (1):
- TBP (TATA-box binding protein): strong (autosomal dominant, Ambry Genetics); strong (autosomal dominant, Labcorp Genetics (formerly Invitae)) PMID:11313753 PMID:15989694; definitive (autosomal dominant, Laboratory for Molecular Medicine); supportive (autosomal dominant, Orphanet)
